TG(18:1(9Z)/20:0/20:4(5Z,8Z,11Z,14Z))[iso6]
Homo sapiens, Harmonizome dataset HMDB Metabolites of Enzymes

Link: http://www.hmdb.ca/metabolites/HMDB05451
Set type: metabolite
Association: protein-metabolite associations by manual literature curation
Measurement: association by literature curation

Genes (30):
APOC2, CEL, CES1, CPT1A, CPT1B, CPT2, DGAT1, DGAT2, GPAT3, LIPA, LIPC, LIPE, LIPF, LIPG, LPL, MGLL, MOGAT1, MOGAT2, MOGAT3, MTTP, P4HB, PLB1, PLIN4, PNLIP, PNLIPRP1,
PNLIPRP2, PNLIPRP3, PNPLA2, PNPLA3, PNPLA4
